antigen processing and presentation of peptide antigen via MHC class I
Homo sapiens, Gene Ontology annotations

The process in which an antigen-presenting cell expresses a peptide antigen on its cell surface in association with an MHC class I protein complex. Class I here refers to classical class I molecules.

Identifier: GO:0002474
Synonyms: peptide antigen processing and presentation via MHC class I
Parent terms: is a antigen processing and presentation of peptide antigen
Child terms with annotated genes: peptide antigen assembly with MHC class I protein complex (6); antigen processing and presentation of endogenous peptide antigen via MHC class I (21); antigen processing and presentation of exogenous peptide antigen via MHC class I (8)
Aspect: biological process
Evidence codes: IDA direct assay; IEA electronic annotation; IKR key residues; TAS traceable author statement

Genes annotated directly (6):
- ERAP2 (endoplasmic reticulum aminopeptidase 2): involved in, IDA PMID:15908954; TAS
- ERAP1 (endoplasmic reticulum aminopeptidase 1): involved in, IDA PMID:15908954; TAS
- LNPEP (leucyl and cystinyl aminopeptidase): involved in, IEA
- SAR1B (secretion associated Ras related GTPase 1B): involved in, TAS
- TAPBP (TAP binding protein): involved in, IEA
- ACE (angiotensin I converting enzyme): involved in, TAS PMID:23257181

Shown not to apply (2):
- ABCB9 (ATP binding cassette subfamily B member 9): involved in, IDA PMID:17977821
- HFE (homeostatic iron regulator): involved in, IKR PMID:8696333

Complexes and other annotated entities (1):
- ERAP1-ERAP2 endoplasmic reticulum aminopeptidase complex: involved in, IDA PMID:15908954

Further genes annotated to more specific terms (27):
HLA-G, TAP2, ULBP1, IKBKB, HLA-H, TAPBPL, MPEG1, HLA-A, PDIA3, IDE, HLA-B, HLA-F, RAET1L, HLA-E, HLA-C, MFSD6, AZGP1, RAET1E, IFI30, ULBP2, CLEC4A, CALR, ULBP3, TAP1, B2M,
PSMB10, RAET1G
